Organism: Mus musculus
Source: miEAA, miRPathDB WikiPathways mature

microRNAs (3):
mmu-miR-1905, mmu-miR-1970, mmu-miR-599

microRNA set: Blood Clotting Cascade
